abnormality of the hairline
Homo sapiens, Harmonizome dataset HPO Gene-Disease Associations

The hairline refers to the outline of hair of the head. An abnormality of the hairline can refer to an unusually low or high border between areas of the scalp with and without hair or to abnormal projections of scalp hair. (Human Phenotype Ontology, HP_0009553)

Link: http://compbio.charite.de/hpoweb/showterm?id=HP:0009553
Set type: phenotype
Association: gene-phenotype associations by mapping disease genes to disease phenotypes
Measurement: association by data aggregation

Genes (88):
- A2ML1 (alpha-2-macroglobulin like 1)
- ABCC9 (ATP binding cassette subfamily C member 9)
- ACTB (actin beta)
- ACTG1 (actin gamma 1)
- ALDOA (aldolase, fructose-bisphosphate A)
- ALX3 (ALX homeobox 3)
- ANKRD11 (ankyrin repeat domain 11)
- ARX (aristaless related homeobox)
- ASXL1 (ASXL transcriptional regulator 1)
- B3GAT3 (beta-1,3-glucuronyltransferase 3)
- BRAF (B-Raf proto-oncogene, serine/threonine kinase)
- CHRNG (cholinergic receptor nicotinic gamma subunit)
- CREBBP (CREB binding lysine acetyltransferase)
- DOCK6 (dedicator of cytokinesis 6)
- DOCK7 (dedicator of cytokinesis 7)
- EFNB1 (ephrin B1)
- EPHX1 (epoxide hydrolase 1)
- FGD1 (FYVE, RhoGEF and PH domain containing 1)
- FGFR2 (fibroblast growth factor receptor 2)
- FGFR3 (fibroblast growth factor receptor 3)
- FRAS1 (Fraser extracellular matrix complex subunit 1)
- FREM2 (FRAS1 related extracellular matrix 2)
- GDF3 (growth differentiation factor 3)
- GDF6 (growth differentiation factor 6)
- GNE (glucosamine (UDP-N-acetyl)-2-epimerase/N-acetylmannosamine kinase)
- GRIP1 (glutamate receptor interacting protein 1)
- HDAC8 (histone deacetylase 8)
- HNF1B (HNF1 homeobox B)
- HSPG2 (heparan sulfate proteoglycan 2)
- IRX5 (iroquois homeobox 5)
- KAT6B (lysine acetyltransferase 6B)
- KCNJ8 (potassium inwardly rectifying channel subfamily J member 8)
- KRAS (KRas proto-oncogene, GTPase)
- LETM1 (leucine zipper and EF-hand containing transmembrane protein 1)
- LHX1 (LIM homeobox 1)
- LIG4 (DNA ligase 4)
- LRP2 (LDL receptor related protein 2)
- LRP5 (LDL receptor related protein 5)
- LRPPRC (leucine rich pentatricopeptide repeat containing)
- MAN2B1 (mannosidase alpha class 2B member 1)
- MAP2K1 (mitogen-activated protein kinase kinase 1)
- MAP2K2 (mitogen-activated protein kinase kinase 2)
- MEOX1 (mesenchyme homeobox 1)
- MID1 (midline 1)
- NBN (nibrin)
- NELFA (negative elongation factor complex member A)
- NF1 (neurofibromin 1)
- NIPBL (NIPBL cohesin loading factor)
- NOTCH2 (notch receptor 2)
- NRAS (NRAS proto-oncogene, GTPase)
- NSD1 (nuclear receptor binding SET domain protein 1)
- NSD2 (nuclear receptor binding SET domain protein 2)
- NSUN2 (NOP2/Sun RNA methyltransferase 2)
- PEPD (peptidase D)
- PEX19 (peroxisomal biogenesis factor 19)
- PHF8 (PHD finger protein 8)
- POLR1C (RNA polymerase I and III subunit C)
- POLR1D (RNA polymerase I and III subunit D)
- PTPN11 (protein tyrosine phosphatase non-receptor type 11)
- RAB18 (RAB18, member RAS oncogene family)
- RAB3GAP1 (RAB3 GTPase activating protein catalytic subunit 1)
- RAB3GAP2 (RAB3 GTPase activating non-catalytic protein subunit 2)
- RAD21 (RAD21 cohesin complex component)
- RAF1 (Raf-1 proto-oncogene, serine/threonine kinase)
- RIT1 (Ras like without CAAX 1)
- SHOC2 (SHOC2 leucine rich repeat scaffold protein)
- SLC12A6 (solute carrier family 12 member 6)
- SMARCA2 (SWI/SNF related BAF chromatin remodeling complex subunit ATPase 2)
- SMC1A (structural maintenance of chromosomes 1A)
- SMC3 (structural maintenance of chromosomes 3)
- SOS1 (SOS Ras/Rac guanine nucleotide exchange factor 1)
- SPRED1 (sprouty related EVH1 domain containing 1)
- SRCAP (Snf2 related CREBBP activator protein)
- TBC1D20 (TBC1 domain family member 20)
- TBX6 (T-box transcription factor 6)
- TCF12 (transcription factor 12)
- TCOF1 (treacle ribosome biogenesis factor 1)
- TECPR2 (tectonin beta-propeller repeat containing 2)
- TFAP2A (transcription factor AP-2 alpha)
- THOC6 (THO complex subunit 6)
- TMCO1 (transmembrane and coiled-coil domains 1)
- TSC1 (TSC complex subunit 1)
- TWIST1 (twist family bHLH transcription factor 1)
- UBE2A (ubiquitin conjugating enzyme E2 A)
- VPS13B (vacuolar protein sorting 13 homolog B)
- WASHC5 (WASH complex subunit 5)
- ZC4H2 (zinc finger C4H2-type containing)
- ZDHHC15 (zDHHC palmitoyltransferase 15)
